Glucagonoma
Homo sapiens, DisGeNET, all sources

UMLS: C0017689
Class: Neoplastic Process

Score 0.3 or more (1):
- MEN1 (menin 1)

Score 0.1 to 0.3 (5):
GCGR, CDKN1A, CDKN1B, CDKN2B, CDKN2C

Score below 0.1, mostly text-mined (17):
GCG, SST, FFAR1, SSTR2, SSTR5, DAXX, GLP1R, GRN, HMGN2, FOXA2, IAPP, IL1B, SMS, PARP14, EHMT1, GPR119, ZGLP1
